Organism: Dictyostelium discoideum
Source: Gene Ontology annotations
Aspect: cellular component
Evidence codes: IBA biological aspect of ancestor

Genes annotated directly: part of, IBA (5):
- pwp2 (WD40 repeat-containing protein)
- utp18 (U3 small nucleolar ribonucleoprotein)
- utp6 (U3 small nucleolar ribonucleoprotein)
- wdr3 (U3 small nucleolar ribonucleoprotein)
- wdr36 (U3 small nucleolar ribonucleoprotein)

GO term: Pwp2p-containing subcomplex of 90S preribosome
A protein complex that forms a subcomplex of the 90S preribosome and can interact directly with the 5' External Transcribed Spacer (ETS) of the full length pre-rRNA transcript. In S. cerevisiae, it sediments at 25-30 S and is composed of Pwp2p, Dip2p, Utp21p, Utp13p, Utp18p, and Utp6p.
Identifier: GO:0034388
Synonyms: 25-30 S subcomplex of 90S preribosome; UTP-B complex
Parent terms: is a nuclear protein-containing complex; part of nucleolus; part of 90S preribosome
